Organism: Homo sapiens
Source: Enrichr library lncHUB lncRNA Co-Expression
Set type: genes whose expression correlates most with the named gene across public RNA-seq samples
Resource: https://amp.pharm.mssm.edu/lnchub/

Genes (99):
ADAT2, AGO4, ANKRD18A, ANKRD18B, ANKRD36, ANKRD36B, ARL5C, ARMH1, ARRDC5, ATG16L2, ATXN3, AZU1, BTBD18, C6orf163, CCDC62, CCNL1, CD33, CLEC11A, CLEC12A, CLEC12B, CLTCL1, CNTRL, CSF3R, CST7, CTSG,
CTSW, DCANP1, DEPDC5, DNAH1, DNHD1, EBLN2, ELANE, FAM186B, GAB3, GFI1, GOLGA8H, GOLGA8J, GOLGA8K, GOLGA8M, GOLGA8N, GOLGA8O, GOLGA8Q, GOLGA8R, GOLGA8S, GOLGA8T, HSH2D, LAIR1, LINGO3, LTK, LYST,
MACROH2A1, MIS18BP1, MPO, MS4A4E, MSH5, MYO1F, NME8, NMUR1, NPIPB9, NRROS, NTNG2, NUTM2G, P2RX1, P2RY8, PABPN1L, PARVG, PDE7A, PEAK3, PIWIL4, PKDREJ, PLPPR3, PRSS57, RAB44, RASGRP2, RFX8,
RNASE2, RSKR, SERPINB8, SHANK1, SLC22A16, SLC26A8, SPDYE8, SPDYE9, SPN, SPNS3, SRGN, STAB1, SYNE3, TASL, TEC, TEX52, TIFAB, TMEM212, TSPOAP1, TSSK4, VSTM1, WDFY2, WDR49, ZNF439

Gene set: TMEM212-AS1
